Hematopoietic Stem Cells
Homo sapiens, Enrichr library PanglaoDB Augmented 2021

Set type: marker genes of a cell type
Resource: https://panglaodb.se/

Genes (178):
ABCB1, ABCG2, ACE, ACVRL1, ADCY4, ADGRG1, AIF1, ALDH1A1, ANGPT1, ANPEP, APC, ARID3A, BAALC, BMI1, C1QA, C1QB, C1QC, C3AR1, CD14, CD163, CD300LF, CD33, CD34, CD36, CD44,
CD48, CD59, CD68, CD93, CDCP1, CDH2, CLEC10A, CLEC12A, CLEC14A, CLEC9A, CMKLR1, CPA3, CPQ, CSF1R, CSF2RB, CSF3R, CTNNAL1, CXCR4, CYBB, DAB2, DNMT3B, DYSF, EGR1, EGR3, ELF1,
ENG, ERG, ESAM, F13A1, FCER1A, FCER1G, FCGR2A, FCGR3A, FCGRT, FES, FGD5, FGL2, FLI1, FLT3, FOLR2, FPR3, G0S2, GATA2, GATA3, GFI1, GFI1B, GIMAP4, GIMAP5, GIMAP6, GIMAP7,
GIMAP8, GJA4, GJB1, GNL3, GPR171, HBB, HCK, HGF, HHEX, HK3, HLA-E, HLF, HLX, HMGB3, HOXB5, IGHA1, IL3RA, IRAK3, ITGA2B, ITGA4, ITGA6, KIT, KITLG, LGALS9, LILRB2,
LMO2, LRRC32, LTF, LYL1, LYVE1, LYZ, MAFF, MECOM, MEIS1, MGST1, MMRN1, MNDA, MPEG1, MPL, MRC1, MS4A4A, MS4A6A, MS4A7, MYADM, MYCN, MYCT1, NCOR2, NEO1, NFE2, NKX2-3,
NKX3-1, NOTCH1, NOTCH2, P2RY13, PBX2, PECAM1, PITX2, PLVAP, PLXDC2, PRNP, PROCR, PROM1, PTGS1, PTPRC, PTPRE, PTPRS, RGS18, RNASE1, RNASE6, ROBO4, RUNX1, SCARF1, SELP, SERPING1, SIGLEC1,
SLAMF1, SLC40A1, SPI1, SPN, STAB1, TAF7, TAL1, TEK, TET2, TFEC, TGFB2, TGFBR2, THBD, THSD1, THY1, TIE1, TLR2, TLR4, TLR8, TMEM176B, TNS1, TPSAB1, TRPC6, TXNIP, TYROBP,
VSIG4, VWF, WDFY4
